TAFA2 (Homo sapiens): relations recorded in curated interaction databases

TAFA2 interacts with ATRNL1 (BioGRID) [PMID 33961781]; BTD (BioGRID) [PMID 33961781]; CD109 (BioGRID) [PMID 33961781]; CNTNAP1 (BioGRID) [PMID 33961781]; COL6A2 (BioGRID) [PMID 33961781]; CPE (BioGRID) [PMID 33961781]; CRELD2 (BioGRID) [PMID 33961781]; EMC3 (BioGRID) [PMID 33961781]; EMC4 (BioGRID) [PMID 33961781]; ERN1 (BioGRID) [PMID 33961781]; FREM2 (BioGRID) [PMID 33961781]; HSPA5 (BioGRID) [PMID 33961781]; IGF2R (BioGRID) [PMID 33961781]; INSR (BioGRID) [PMID 33961781]; ITGA4 (BioGRID) [PMID 33961781]; LAMA3 (BioGRID) [PMID 33961781]; LARGE1 (BioGRID) [PMID 33961781]; LDLR (BioGRID) [PMID 33961781]; LEPR (BioGRID) [PMID 33961781]; LIFR (BioGRID) [PMID 33961781]; LRP6 (BioGRID) [PMID 33961781]; M6PR (BioGRID) [PMID 33961781]; MARS2 (BioGRID) [PMID 33961781]; MICA (BioGRID) [PMID 33961781]; MRC2 (BioGRID) [PMID 33961781].
TAFA2 interacts with NLGN2 (BioGRID) [PMID 33961781]; PAM (BioGRID) [PMID 33961781]; POMGNT2 (BioGRID) [PMID 33961781]; PRKN (BioGRID) [PMID 35256949]; PTPRU (BioGRID) [PMID 33961781]; SORL1 (BioGRID) [PMID 33961781]; ST3GAL6 (BioGRID) [PMID 33961781]; SUSD1 (BioGRID) [PMID 33961781]; TCTN2 (BioGRID) [PMID 33961781]; TENM3 (BioGRID) [PMID 33961781]; TGFBR3 (BioGRID) [PMID 33961781]; TMEM67 (BioGRID) [PMID 33961781]; TRIM25 (BioGRID) [PMID 29117863]; TXNDC16 (BioGRID) [PMID 33961781]; VWDE (BioGRID) [PMID 33961781].